Curated Gene Ontology annotations of one organism
Evidence codes: EXP inferred from experiment

extracellular region (cellular component, GO:0005576)
- P01514 (Mastoparan-L): located in, EXP PMID:540362

Organism: Vespula lewisii
